GO term: histone crotonyltransferase activity
Species: Mus musculus
Database: Gene Ontology annotations
Description: Catalysis of the reaction: crotonyl-CoA + histone = CoA + crotonyl-histone.
Identifier: GO:0140068
Parent terms: is a peptide crotonyltransferase activity; is a histone modifying activity
Aspect: molecular function
Evidence codes: IEA electronic annotation; ISO sequence orthology; ISS sequence or structural similarity

Genes annotated directly (1):
- Ep300 (E1A binding protein p300): enables, ISS; IEA; ISO
